Relations of Homo sapiens CNTNAP3B in curated interaction databases, through Pathway Commons

CNTNAP3B interacts with APOM (BioGRID) [PMID 33961781]; ASIC4 (BioGRID) [PMID 33961781]; BCAN (BioGRID) [PMID 33961781]; BMP7 (BioGRID) [PMID 26186194]; BTNL2 (BioGRID) [PMID 33961781]; CBLN4 (BioGRID) [PMID 33961781]; CCL22 (IntAct/BioGRID) [PMID 28514442]; CD1B (IntAct/BioGRID) [PMID 26186194, 28514442, 33961781]; CD1E (IntAct/BioGRID) [PMID 28514442]; CDHR4 (BioGRID) [PMID 33961781]; CFC1 (BioGRID) [PMID 33961781]; CNTNAP3 (BioGRID) [PMID 33961781]; CRP (BioGRID) [PMID 33961781]; CST11 (BioGRID) [PMID 33961781]; CST9L (BioGRID) [PMID 33961781]; CXCL6 (BioGRID) [PMID 26186194, 28514442, 33961781]; DNAJB9 (BioGRID) [PMID 33961781]; DPEP2 (BioGRID) [PMID 26186194]; FBXO2 (BioGRID) [PMID 33961781]; FBXO6 (BioGRID) [PMID 32409323]; FIBIN (BioGRID) [PMID 33961781]; GAA (IntAct/BioGRID) [PMID 28514442, 33961781]; GPIHBP1 (BioGRID) [PMID 33961781]; HLA-DRA (BioGRID) [PMID 33961781]; IDS (BioGRID) [PMID 33961781].
CNTNAP3B interacts with IGLL5 (BioGRID) [PMID 33961781]; ISLR (BioGRID) [PMID 33961781]; LILRA5 (BioGRID) [PMID 33961781]; LY86 (BioGRID) [PMID 33961781]; MMP26 (IntAct/BioGRID) [PMID 28514442, 33961781]; MPPE1 (IntAct/BioGRID) [PMID 28514442]; NAAA (BioGRID) [PMID 33961781]; PCDH20 (IntAct/BioGRID) [PMID 28514442]; PDGFRA (BioGRID) [PMID 33961781]; PLAUR (IntAct/BioGRID) [PMID 26186194, 28514442]; PON2 (IntAct/BioGRID) [PMID 28514442]; PRG2 (BioGRID) [PMID 33961781]; PTCH1 (BioGRID) [PMID 33961781]; RLN1 (BioGRID) [PMID 33961781]; SDF2L1 (BioGRID) [PMID 33961781]; SFTPC (BioGRID) [PMID 33961781]; SHBG (IntAct/BioGRID) [PMID 28514442]; SLURP1 (BioGRID) [PMID 33961781]; SMPD1 (IntAct/BioGRID) [PMID 26186194, 28514442]; TMED6 (IntAct/BioGRID) [PMID 28514442]; TMEM25 (IntAct/BioGRID) [PMID 26186194, 28514442]; TMPRSS11B (IntAct/BioGRID) [PMID 28514442]; TRGV3 (BioGRID) [PMID 33961781].